Relations of Homo sapiens DCTN4 in MSigDB transcription factor motif sets, through Pathway Commons

DCTN4 has its expression controlled by ARNT; MAX; MAZ; MYC; NRF1; PAX4; PITX2; SREBF1.